# histone H3T6 kinase activity (GO:0035403)

Organism: Homo sapiens
Source: miEAA, GO Annotations indirect mature

microRNAs (85):
hsa-miR-1248 hsa-miR-4999-5p hsa-miR-1261 hsa-miR-218-5p hsa-miR-4284 hsa-miR-4722-3p hsa-miR-525-5p hsa-miR-20b-5p hsa-miR-6828-5p hsa-miR-4430 hsa-miR-3652 hsa-miR-4659b-3p hsa-miR-203a-3p hsa-miR-660-3p hsa-miR-526b-3p hsa-miR-4742-3p hsa-miR-574-5p hsa-miR-890 hsa-miR-24-3p hsa-miR-548ah-5p hsa-miR-5193 hsa-miR-4455 hsa-miR-142-5p hsa-miR-4796-3p hsa-miR-4718
hsa-miR-124-3p hsa-miR-1268a hsa-miR-6881-3p hsa-miR-1976 hsa-miR-17-3p hsa-miR-520a-5p hsa-miR-6811-3p hsa-miR-184 hsa-miR-20a-5p hsa-miR-6821-5p hsa-miR-647 hsa-miR-93-5p hsa-miR-505-3p hsa-miR-4486 hsa-miR-627-3p hsa-miR-1268b hsa-miR-3180-5p hsa-miR-6514-3p hsa-miR-5590-3p hsa-miR-6074 hsa-miR-5196-3p hsa-miR-142-3p hsa-miR-6780a-3p hsa-miR-371b-5p hsa-miR-381-3p
hsa-miR-33a-5p hsa-miR-6868-3p hsa-miR-106a-5p hsa-miR-300 hsa-miR-6842-3p hsa-miR-6809-3p hsa-miR-6847-3p hsa-miR-6734-3p hsa-miR-3609 hsa-miR-17-5p hsa-miR-488-5p hsa-miR-519d-3p hsa-miR-214-5p hsa-miR-4753-3p hsa-miR-6747-3p hsa-miR-6875-3p hsa-miR-585-3p hsa-miR-6727-3p hsa-miR-877-3p hsa-miR-150-5p hsa-miR-92a-3p hsa-miR-3650 hsa-miR-106b-5p hsa-miR-4778-3p hsa-miR-6867-5p
hsa-miR-375-3p hsa-miR-7977 hsa-miR-5787 hsa-miR-3667-3p hsa-miR-4659a-3p hsa-miR-4505 hsa-miR-193b-3p hsa-miR-3614-5p hsa-miR-1537-5p hsa-miR-130b-5p
